Gene list: TG(20:1(11Z)/22:5(7Z,10Z,13Z,16Z,19Z)/22:1(13Z))
Species: Homo sapiens
Database: Harmonizome dataset HMDB Metabolites of Enzymes
Link: http://www.hmdb.ca/metabolites/HMDB50815
Set type: metabolite
Association: protein-metabolite associations by manual literature curation
Measurement: association by literature curation

Genes (34):
- APOA1 (apolipoprotein A1)
- APOA4 (apolipoprotein A4)
- APOA5 (apolipoprotein A5)
- APOB (apolipoprotein B)
- APOC3 (apolipoprotein C3)
- APOE (apolipoprotein E)
- CD36 (CD36 molecule (CD36 blood group))
- CEL (carboxyl ester lipase)
- CES1 (carboxylesterase 1)
- CETP (cholesteryl ester transfer protein)
- CPT1A (carnitine palmitoyltransferase 1A)
- CPT1B (carnitine palmitoyltransferase 1B)
- CPT2 (carnitine palmitoyltransferase 2)
- DGAT1 (diacylglycerol O-acyltransferase 1)
- DGAT2 (diacylglycerol O-acyltransferase 2)
- LIPA (lipase A, lysosomal acid type)
- LIPC (lipase C, hepatic type)
- LIPE (lipase E, hormone sensitive type)
- LIPF (lipase F, gastric type)
- LIPG (lipase G, endothelial type)
- LPL (lipoprotein lipase)
- MGLL (monoglyceride lipase)
- MOGAT1 (monoacylglycerol O-acyltransferase 1)
- MOGAT2 (monoacylglycerol O-acyltransferase 2)
- MOGAT3 (monoacylglycerol O-acyltransferase 3)
- MTTP (microsomal triglyceride transfer protein)
- P4HB (prolyl 4-hydroxylase subunit beta)
- PLB1 (phospholipase B1)
- PNLIP (pancreatic lipase)
- PNLIPRP1 (pancreatic lipase related protein 1)
- PNLIPRP2 (pancreatic lipase related protein 2 (gene/pseudogene))
- PNPLA3 (patatin like domain 3, 1-acylglycerol-3-phosphate O-acyltransferase)
- PNPLA4 (patatin like domain 4, phospholipase and triacylglycerol lipase)
- SLC27A1 (solute carrier family 27 member 1)
